# PMC8528285-pbio.3001085.s010.xlsx-Fig 7A-MAX WT TESTES MAX

Organism: Homo sapiens
Source: Enrichr library Rummagene transcription factors
Set type: gene sets mined from supplementary tables of open-access papers
Resource: https://rummagene.com/

Genes (807):
ABCA1, ABCB7, ABCC12, ABHD6, ABTB3, ACAP3, ACIN1, ACSF3, ACSL1, ACSL4, ACTR3B, ADAM18, AEBP2, AFF2, AFM, AGBL4, AGPAT3, AGPS, AIDA, AK3, AK5, AKAP9, ALAS2, ALDH7A1, ALG13,
AMMECR1, ANAPC13, ANGPT4, ANK1, ANK2, ANKRD11, ANKRD44, ANPEP, AP1B1, AP1S2, APAF1, APBA1, APEX2, APLP2, APOO, APOOL, AR, ARAF, ARB2A, ARF4, ARHGAP4, ARHGAP6, ARHGEF33, ARHGEF6, ARHGEF9,
ARID1A, ARID1B, ARIH1, ARMC1, ARMCX4, ARSB, ASB12, ASIC4, ASTN2, ATG10, ATG4A, ATL1, ATP11C, ATP2B3, ATP5F1B, ATP6AP2, ATP6V0A2, ATP7A, ATP9B, ATRX, AWAT2, B3GALT1, BBS9, BCAS1, BGN,
BIRC8, BMPER, BRCC3, BRD3, BROX, BRWD3, C2CD4B, CACNG8, CALM2, CAMTA1, CAPN6, CAPS2, CASK, CBX3, CCDC120, CCDC138, CCDC14, CCDC146, CCDC171, CCDC88A, CCDC92, CCNB3, CCSER1, CD247, CD40LG,
CDC14A, CDC37L1, CDC40, CDC73, CDCA7L, CDK8, CDKL5, CDKN2D, CELF6, CENPI, CENPO, CEP192, CEP57, CEP63, CETN2, CGN, CHD1, CHID1, CHM, CHRDL1, CIZ1, CLCN5, CLDN14, CMSS1, CNKSR2,
CNTNAP2, COA8, COIL, COL19A1, COL4A5, COL4A6, COX20, CPEB2, CPXCR1, CREG1, CRKL, CRY2, CSH1, CSH2, CSHL1, CSMD1, CSMD2, CTNNBIP1, CTPS2, CUL5, CYBB, CYLC1, DACH2, DAPK1, DAPK3,
DCDC2C, DCX, DDAH1, DDX3X, DDX50, DDX55, DENND10, DENND10P1, DGKG, DGKK, DHX32, DHX8, DIDO1, DIP2A, DLGAP2, DMD, DMXL1, DNAAF2, DNAI3, DNAJC3, DNAJC5, DOCK11, DOCK2, DONSON, DPH5,
DRP2, DTL, DUSP12, DYNC1LI1, DYNC2I1, DYNLT3, DYRK1A, DYTN, E2F6, EAPP, EDA, EEF1A1, EEF1A1P5, EEF2, EEFSEC, EFHC2, EGFR, EHMT2, EIF3A, EIF4ENIF1, ELFN2, ENOX2, ENPP6, EP400, EPG5,
EPM2AIP1, ERG, ERH, EXOC6B, F8, FAM120C, FAM135A, FAM151B, FAM156A, FAM156B, FAM199X, FAM3D, FAM76B, FANK1, FBXL19, FBXW11, FCHSD2, FER1L5, FGF13, FGF2, FHIT, FHL1, FIG4, FILIP1, FILIP1L,
FLNA, FLNB, FMR1, FMR1NB, FNDC3B, FOXR2, FRMD7, FRMPD3, FRMPD4, FSD1L, FSIP1, FTO, FUNDC1, GAB3, GABARAP, GABRA3, GABRG3, GABRQ, GALNT11, GALNT7, GEMIN6, GH1, GH2, GLA, GLI3,
GLRA2, GNAS, GNL3L, GOLT1B, GPBP1, GPC3, GPC4, GPC5, GPR101, GPR174, GPR180, GPR34, GPRASP1, GREB1L, GRIA3, GRIA4, GRIPAP1, GSPT1, GTF2IRD2, GTF2IRD2B, GUCY2F, H2AB1, H2AB2, H2AB3, H2AZ2,
H3-3A, H3-5, HACE1, HDAC6, HDAC8, HDX, HEPH, HERC2, HEXIM2, HIC1, HIF1AN, HJURP, HMGA2, HNRNPA2B1, HNRNPH2, HNRNPLL, HNRNPM, HNRNPU, HPRT1, HS6ST2, HSP90AA1, HSP90AA4P, HSPA2, HSPA5, HTR1F,
HTR2C, IDE, IER2, IER5, IFRD1, IFT122, IFT43, IFT74, IFT80, IKBIP, IKBKG, IL13RA1, IL13RA2, IL1RAPL2, IL31RA, IL33R, ILF3, IMMP2L, INTS14, INTS6, INTS6L, IQSEC2, IRS4, ISCA2, ISOC1,
ITFG1, ITGA9, ITGAD, ITM2A, ITSN1, JADE3, JARID2, JKAMP, KANSL1, KANSL3, KCTD19, KDELR2, KDM5B, KDM5D, KDM6A, KIF27, KIF4A, KIF4B, KIR2DL1, KIR2DL2, KIR2DL3, KIR2DL4, KIR2DL5A, KIR2DL5B, KIR2DP1,
KIR2DS1, KIR2DS2, KIR2DS3, KIR2DS4, KIR2DS5, KIR3DL1, KIR3DL2, KIR3DL3, KIR3DP1, KIR3DS1, KLF16, KLF8, KLHDC4, KLHL13, KLHL17, KLHL4, KLHL7, KMT2E, KPNA6, KRABD3, L3HYPDH, LARS2, LEKR1, LIN52, LNPEP,
LPAR4, LRBA, LRCH2, LRP1B, LRRC36, LRRC4C, LYST, MAGEB1, MAGEB16, MAGEB18, MAGEB2, MAGEB4, MAGEB5, MAGEE1, MAGEE2, MAGI2, MAGT1, MAML2, MAML3, MAMLD1, MAOA, MAOB, MAP3K15, MAP4K3, MAP7D2,
MAPRE2, MBNL3, MCF2, MCM10, MCOLN3, MCTS1, MDGA2, MDH2, MDM2, MECP2, MED12, MED12L, MED14, MED15, MEPE, MFN1, MFN2, MGAT2, MID1, MID2, MIEF1, MINDY2, MLC1, MLH1, MMGT1,
MOGAT1, MON2, MORC1, MORC4, MOSPD1, MOSPD2, MOV10L1, MPRIP, MRPS18A, MRPS34, MSL3, MSN, MTCP1, MTFR2, MTG2, MTM1, MTMR1, MTMR12, MYBL1, MYCT1, MYL4, MYO18B, MYO5B, MYSM1, NARS2,
NDUFB2, NECAB1, NELL1, NFE2L3, NFXL1, NHS, NKAIN2, NKRF, NOVA1, NOX1, NPC2, NPL, NR2C2, NRK, NSD1, NSD2, NSDHL, NUBP2, NUDT21, NUGGC, NXF3, NYX, OCRL, OGA, OGT,
OPHN1, ORC5, OTC, OTUB1, P2RY10, PABIR2, PABIR3, PABPC5, PAIP2, PAK3, PAQR6, PAXBP1, PBDC1, PCCA, PCDH11X, PCDH11Y, PCDH19, PCMT1, PCYT1B, PDCD1LG2, PDE1A, PDE1C, PDHA1, PDK3, PDPK1,
PDPK2P, PDS5B, PDZD4, PDZK1, PDZK1P1, PEX6, PFDN4, PFKFB2, PFKP, PGK1, PHAX, PHEX, PHF23, PHF6, PHF8, PHKA1, PHYKPL, PID1, PIGA, PIGX, PIM1, PJA1, PKN2, PLAC1, PLEKHB1,
PLIN4, PLP1, PLS1, PLS3, PLXNA3, PMPCB, PNRC2, POF1B, POLA1, POLN, PPA2, PPHLN1, PPIB, PPIP5K2, PPM1B, PPP1CC, PPP1R13B, PPP1R14C, PPP1R3F, PPP1R9A, PPP4R3B, PPP6R1, PREB, PRELID1, PRKN,
PRKX, PRKY, PRPF38B, PRR32, PRRC1, PRRG1, PSME4, PTBP2, PUSL1, PWWP3B, PXYLP1, QKI, RAB24, RAB33A, RAB39B, RAB43, RAI14, RALA, RALGAPB, RAN, RAP2C, RASA1, RBL1, RBM3, RBM41,
REPS2, REXO1, REXO2, RFC3, RFX2, RNF128, RNF151, RNF185, ROCK2, RPGR, RPL36A, RPL36AL, RPS17, RPS2, RPS25, RPS4X, RPS6, RPS6KA6, RRP15, RSRC1, RTL4, RUNDC3B, SALL3, SCAF4, SCML2,
SCRT1, SDHAF2, SECISBP2L, SEMA3C, SEMA3D, SENP2, SENP6, SEPHS2, SERPINA7, SETX, SFI1, SFMBT1, SFMBT2, SFXN2, SGCZ, SH2B3, SH3BGRL, SH3KBP1, SH3RF3, SHROOM2, SHROOM4, SIRT4, SLC16A2, SLC18B1, SLC25A24,
SLC25A30, SLC25A31, SLC25A43, SLC25A53, SLC35D1, SLC38A5, SLC38A9, SLC51A, SLC6A14, SLC9A1, SLC9A7, SLITRK4, SMARCA1, SMARCA2, SMARCA5, SMC4, SMG1, SMG5, SMIM9, SMO, SMS, SMYD3, SNRK, SNTG1, SNX12,
SNX25, SNX29, SNX29P2, SNX9, SON, SORCS2, SOS1, SPACA5, SPACA5B, SPACA7, SPAG9, SPATA1, SPATS2, SPSB3, SPTY2D1, SREK1, SRPX, SRPX2, SRSF1, SRSF7, SS18L1, ST6GALNAC3, STAG2, STAM2, STIM2,
STK39, STK40, STOX1, STPG2, STYXL1, SUDS3, SUGCT, SYF2, SYN1, SYNCRIP, SYNE1, SYNJ1, SYT14, SYTL4, SYTL5, TAB3, TAF1, TAF1L, TAOK3, TASOR2, TASP1, TATDN1, TBC1D32, TBC1D8B, TBCCD1,
TBL1X, TBL1Y, TBX22, TCAIM, TCEAL3, TCEAL5, TDRD1, TENM1, TENT5D, TEX11, TEX14, THADA, THOC2, TIAM1, TLNRD1, TLR7, TMEM125, TMEM132B, TMEM132D, TMEM163, TMEM164, TMEM178B, TMEM185B, TMEM255A, TMEM260,
TMEM47, TMEM97, TMTC1, TOPBP1, TRA2B, TRAK1, TRAPPC4, TRIM11, TRIM47, TRIP4, TRMT2B, TRO, TRPC5, TRPM8, TSC22D3, TSNAX, TSPAN7, TTC28, TTC34, TUSC3, TXNIP, TYW3, UBA1, UBB, UBC,
UBE2I, UBL3, ULK4, UNC13B, UNK, UPF3B, USP11, USP26, USP9X, USP9Y, UTP4, UTRN, UTY, UXS1, VBP1, VGLL1, VMP1, VPS13B, VSIG4, VWC2, WASF1, WDR44, WDR48, WDR76, WDR93,
WNK1, WNK3, WWC2, XIAP, XK, XPNPEP2, YOD1, YWHAB, YY1, ZBTB10, ZBTB12, ZC3H12B, ZC3H7A, ZC4H2, ZCCHC7, ZCCHC8, ZDHHC15, ZDHHC9, ZFAND3, ZFP62, ZFR, ZFX, ZFYVE16, ZHX3, ZKSCAN7,
ZMAT1, ZNF852, ZNRF3, ZRANB3, ZRSR2, ZRSR2P1, ZZEF1

Study: PMC8528285
